GO term: sphingolipid catabolic process
Species: Xenopus tropicalis
Database: Gene Ontology annotations
Description: The chemical reactions and pathways resulting in the breakdown of sphingolipids, any of a class of lipids containing the long-chain amine diol sphingosine or a closely related base (a sphingoid).
Identifier: GO:0030149
Synonyms: sphingolipid breakdown; sphingolipid catabolism; sphingolipid degradation
Parent terms: is a sphingolipid metabolic process; is a lipid catabolic process
Child terms with annotated genes: sphingomyelin catabolic process (4); glycosphingolipid catabolic process (16); ceramide catabolic process (19)
Aspect: biological process
Evidence codes: IBA biological aspect of ancestor

Genes annotated directly (1):
- sgpl1 (sphingosine-1-phosphate lyase 1): involved in, IBA

Further genes annotated to more specific terms (26):
- cel.2 (carboxyl ester lipase, gene 2)
- gba1 (glucosylceramidase beta 1)
- LOC100494440 (putative neutral ceramidase C)
- smpd1 (sphingomyelin phosphodiesterase 1)
- naga (N-acetylgalactosaminidase, alpha-)
- gm2a (GM2 ganglioside activator)
- acer2 (alkaline ceramidase 2)
- smpdl3b (sphingomyelin phosphodiesterase acid-like 3B)
- gla (galactosidase alpha)
- asah2 (N-acylsphingosine amidohydrolase (non-lysosomal ceramidase) 2)
- ugcg (UDP-glucose ceramide glucosyltransferase)
- smpdl3a (sphingomyelin phosphodiesterase acid-like 3A)
- neu3 (sialidase 3 (membrane sialidase) gene 1)
- acer1 (alkaline ceramidase 1)
- neu1 (neuraminidase 1 (lysosomal sialidase))
- galc (galactosylceramidase)
- neu3.2 (neuraminidase 3 (membrane sialidase) gene 2)
- hexb (hexosaminidase B (beta polypeptide))
- LOC116409696 (ganglioside GM2 activator-like)
- cel (carboxyl ester lipase, gene 1)
- neu3.3 (neuraminidase 3 (membrane sialidase) gene 3)
- gba2 (glucosidase, beta (bile acid) 2)
- smpd4 (sphingomyelin phosphodiesterase 4)
- LOC108644461 (ganglioside GM2 activator)
- neu4 (neuraminidase 4 (sialidase))
- glb1l (galactosidase beta 1 like)
